Organism: Drosophila melanogaster
Source: FlyEnrichr library GO Biological Process 2018
Set type: genes annotated to a Gene Ontology biological process

Genes (142):
- Aduk (Another Drosophila Unc-51-like kinase)
- Alg12 (Alg12 alpha-1,6-mannosyltransferase)
- Alk (Anaplastic lymphoma kinase)
- aPKC (atypical protein kinase C)
- Asator (asator)
- aux (auxilin)
- ball (ballchen)
- beta3GalTII (beta-1,3-Galactosyltransferase II)
- betaggt-I (beta subunit of type I geranylgeranyl transferase)
- brn (brainiac)
- bsd (back seat driver)
- bsk (basket)
- btl (breathless)
- C1GalTA (Core 1 Galactosyltransferase A)
- Cad96Ca (Cadherin 96Ca)
- CaMKI (Calcium/calmodulin-dependent protein kinase I)
- CanB (Calcineurin B)
- Cdc2rk (Cdc2-related kinase)
- Cdk1 (Cyclin-dependent kinase 1)
- Cdk2 (Cyclin-dependent kinase 2)
- Cdk4 (Cyclin-dependent kinase 4)
- Cdk5 (Cyclin-dependent kinase 5)
- Cdk7 (Cyclin-dependent kinase 7)
- Cdk8 (Cyclin-dependent kinase 8)
- Cdk9 (Cyclin-dependent kinase 9)
- CG10089 (uncharacterized protein)
- CG10177 (uncharacterized protein)
- CG10352 (uncharacterized protein)
- CG10376 (uncharacterized protein)
- CG10474 (uncharacterized protein)
- CG11291 (uncharacterized protein)
- CG11357 (uncharacterized protein)
- CG11597 (uncharacterized protein)
- CG12147 (uncharacterized protein)
- CG13850 (uncharacterized protein)
- CG15528 (uncharacterized protein)
- CG15739 (uncharacterized protein)
- CG3008 (uncharacterized protein)
- CG3038 (uncharacterized protein)
- CG31145 (uncharacterized protein)
- CG31278 (uncharacterized protein)
- CG32487 (uncharacterized protein)
- CG32488 (uncharacterized protein)
- CG32568 (uncharacterized protein)
- CG3277 (uncharacterized protein)
- CG34451 (uncharacterized protein)
- CG34452 (uncharacterized protein)
- CG42366 (uncharacterized protein)
- CG4372 (uncharacterized protein)
- CG5567 (uncharacterized protein)
- CG5577 (uncharacterized protein)
- CG5790 (uncharacterized protein)
- CG7766 (uncharacterized protein)
- CG8565 (uncharacterized protein)
- CG8668 (uncharacterized protein)
- CG8673 (uncharacterized protein)
- CG8708 (uncharacterized protein)
- CG9886 (uncharacterized protein)
- CG9962 (uncharacterized protein)
- CkIIalpha (casein kinase IIalpha)
- CkIIbeta2 (Casein kinase II beta2 subunit)
- Csk (C-terminal Src kinase)
- csw (corkscrew)
- Dpm1 (Dolichyl-phosphate mannosyltransferase subunit 1)
- Dref (DNA replication-related element factor)
- Eip63E (Ecdysone-induced protein 63E)
- Erk7 (Extracellularly regulated kinase 7)
- eya (eyes absent)
- fray (frayed)
- FucTA (alpha1,3-fucosyltransferase A)
- GAA1 (Glycosylphosphatidylinositol anchor attachment 1)
- gish (gilgamesh)
- gwl (greatwall)
- Hexo1 (Hexosaminidase 1)
- Hipk (Homeodomain interacting protein kinase)
- KP78a (KP78a)
- KP78b (KP78b)
- lic (licorne)
- Lk6 (Lk6 kinase)
- Lkb1 (Lkb1 kinase)
- LManIII (Lysosomal alpha-mannosidase III)
- LManVI (Lysosomal alpha-mannosidase VI)
- Madm (MLF1-adaptor molecule)
- MAPk-Ak2 (MAP kinase activated protein-kinase-2)
- mbt (mushroom bodies tiny)
- Mekk1 (Mekk1)
- meng (meng-po)
- Mgat1 (Mannosyl (alpha-1,3-)-glycoprotein beta-1,2-N-acetylglucosaminyltransferase)
- Mkp (MAP kinase-specific phosphatase)
- Mpi (Mannose phosphate isomerase)
- Nek2 (Nek2)
- nmo (nemo)
- Nuak (Nuak family kinase)
- Pdk1 (Phosphoinositide-dependent kinase 1)
- Phlpp (PH domain leucine-rich repeat protein phosphatase)
- Pi3K92E (Phosphatidylinositol 3-kinase 92E)
- Pink1 (PTEN-induced putative kinase 1)
- Pk34A (Protein kinase at 34A)
- Pkcdelta (Protein kinase C delta)
- PKD (Protein Kinase D)
- Pkg21D (Protein kinase, cGMP-dependent at 21D)
- Pkn (Protein kinase N)
- pll (pelle)
- png (pan gu)
- por (porcupine)
- Pp1-87B (Protein phosphatase 1 at 87B)
- Pp1-Y1 (Protein phosphatase 1, Y-linked 1)
- Pp1-Y2 (Protein phosphatase 1, Y-linked 2)
- Pp4-19C (Protein phosphatase 19C)
- PpD3 (Protein phosphatase D3)
- PpD5 (Protein phosphatase D5)
- PpD6 (Protein phosphatase D6)
- PpV (Protein phosphatase V)
- Pten (Phosphatase and tensin homolog)
- PTP-ER (Protein tyrosine phosphatase-ERK/Enhancer of Ras1)
- Ptp4E (Protein tyrosine phosphatase 4E)
- Ptp99A (Protein tyrosine phosphatase 99A)
- Ptpmeg2 (Protein tyrosine phosphatase Meg2)
- RabGGTb (Rab geranylgeranyltransferase subunit beta)
- rdgC (retinal degeneration C)
- rl (rolled)
- Rok (Rho kinase)
- Ror (Ror)
- S6k (Ribosomal protein S6 kinase)
- S6kII (Ribosomal protein S6 kinase II)
- Sik2 (Salt-inducible kinase 2)
- Sik3 (Salt-inducible kinase 3)
- slpr (slipper)
- sqa (spaghetti-squash activator)
- ssh (slingshot)
- Ssl (Suppressor of Stellate-like)
- stg (string)
- sti (sticky)
- sud1 (sudestada1)
- Sumo (Small ubiquitin like modifier)
- sxc (super sex combs)
- Takl2 (Tak1-like 2)
- tor (torso)
- trc (tricornered)
- Tssk (Testis-specific serine/threonine kinase)
- twe (twine)
- tws (twins)

Set: dop
